microRNA set: NONHSAG023787
Species: Homo sapiens
Database: miEAA, NPInter mature

microRNAs (4):
hsa-miR-149-3p, hsa-miR-31-5p, hsa-miR-338-3p, hsa-miR-532-3p
